Organism: Homo sapiens
Source: Harmonizome dataset GeneRIF Biological Term Annotations
Set type: biological term
Association: gene-biological term associations from literature-supported statements describing functions of genes
Measurement: association by literature curation

Genes (52):
AKR1B1, BARD1, BRCA1, BRCA2, CAMK2B, CDK4, CDK8, CSNK2A1, CSNK2A2, CSNK2B, DKC1, INPPL1, LCMT1, MMAB, MMUT, NFIC, PAPOLG, PKD1, POLD1, POLG, POLR2A, PPME1, PPP1CA, PPP1CB, PPP1R10,
PPP1R14B, PPP1R9A, PPP1R9B, PPP2CA, PPP2R5A, PPP2R5C, PPP2R5D, PPP6C, PRKACA, PRKAR1A, PRKAR2A, PRKDC, PTPA, RAPGEF3, RB1, RBL1, RRM2B, SMAD4, SPHK1, TERT, TIPRL, TP53, TRIM33, VDAC1, WRAP53,
XRCC5, XRCC6

Set: holoenzyme
